microRNA set: Ficd
Species: Mus musculus
Database: miEAA, miRTarBase mature

microRNAs (2):
- mmu-miR-17-5p
- mmu-miR-301b-3p
